Organism: Danio rerio
Source: FishEnrichr library Anatomy GeneRIF Predicted zscore
Set type: genes predicted for the term from their co-expression with genes already linked to it

Genes (67):
tdgf1, ctcf, gata2a, etv5b, vangl2, pou5f3, rac1a, cfdp1, cd36, akap12b, wnt8-2, snw1, klf17, olig4, fzd7b, fgf8a, sox3, grhl3, foxi1, fbl, tbx16, pbx4, foxa3, ddx39ab, vgll4l,
cyp26a1, gdf3, snai1a, brd2a, her7, hdac1, gbx1, sall4, gsc, tp53, hes3, foxd3, gpc4, metap2b, smo, cdx4, msgn1, ddx27, her11, rbmx, vrtn, alcamb, mych, tbxta, smarca4a,
noto, irx7, ccnd1, has2, sfrp1a, stm, cxcr4a, sox11b, dld, her1, vox, her8a, etv4, sox11a, sae1, apela, dvl2

Gene set: pancreas primordium
